smoothened signaling pathway
Rattus norvegicus, Gene Ontology annotations

The series of molecular signals generated as a consequence of activation of the transmembrane protein Smoothened.

Identifier: GO:0007224
Synonyms: hedgehog signaling pathway; smoothened signalling pathway
Parent terms: is a cell surface receptor signaling pathway
Child terms with annotated genes: smoothened signaling pathway involved in ventral spinal cord patterning (1); mesenchymal smoothened signaling pathway involved in prostate gland development (1)
Aspect: biological process
Evidence codes: IBA biological aspect of ancestor; IDA direct assay; IEA electronic annotation; IMP mutant phenotype; ISO sequence orthology; ISS sequence or structural similarity; TAS traceable author statement

Genes annotated directly (29):
- AABR07063281.1: involved in, IEA
- B9d1 (B9 domain containing 1): acts upstream of or within, ISO | involved in, ISS; ISO
- Cc2d2a (coiled-coil and C2 domain containing 2A): acts upstream of or within, ISO | involved in, IEA; ISO
- Cdon (cell adhesion associated, oncogene regulated): acts upstream of or within, IDA PMID:16647303; ISO | involved in, IEA; ISO
- Dhh (desert hedgehog signaling molecule): acts upstream of or within, ISO | involved in, TAS PMID:11118005; IBA; IEA; ISO
- Evc (EvC ciliary complex subunit 1): involved in, IEA
- Gli1 (GLI family zinc finger 1): acts upstream of or within, ISO | involved in, IBA; IEA; ISO
- Gli2 (GLI family zinc finger 2): acts upstream of or within, ISO | involved in, IBA; IEA; ISO
- Gli3 (GLI family zinc finger 3): acts upstream of or within, ISO | involved in, TAS PMID:15328011; IBA; IEA; ISO
- Gpc2 (glypican 2): involved in, IMP PMID:20231458; IBA
- Hes5 (hes family bHLH transcription factor 5): acts upstream of or within, ISO | involved in, ISS
- Hipk1 (homeodomain interacting protein kinase 1): acts upstream of or within, ISO | involved in, IBA
- Hspg2 (heparan sulfate proteoglycan 2): involved in, IDA PMID:21720682
- Ift25 (intraflagellar transport 25): involved in, IBA; ISO
- Ift56 (intraflagellar transport 56): involved in, ISS; IEA; ISO
- Ihh (Indian hedgehog signaling molecule): acts upstream of or within, ISO | involved in, IBA; IEA; ISO
- Kif3a (kinesin family member 3a): acts upstream of or within, ISO | involved in, ISO
- Mgrn1 (mahogunin ring finger 1): acts upstream of or within, ISO | involved in, IBA
- Pdx1 (pancreatic and duodenal homeobox 1): involved in, IMP PMID:11181516
- Septin2 (septin 2): involved in, ISS; ISO
- Shh (sonic hedgehog signaling molecule): acts upstream of or within, ISO | involved in, ISS; IBA; ISO
- Smo (smoothened, frizzled class receptor): acts upstream of or within, ISO | involved in, ISS; IBA; ISO
- Stil (STIL, centriolar assembly protein): acts upstream of or within, ISO | involved in, IBA
- Stk36 (serine/threonine kinase 36): involved in, IBA; IEA; ISO
- Sufu (SUFU negative regulator of hedgehog signaling): acts upstream of negative effect, ISO | acts upstream of or within, ISO
- Tctn2 (tectonic family member 2): involved in, ISS; IBA; IEA; ISO
- Tctn3 (tectonic family member 3): involved in, IBA; IEA; ISO
- Tmem17 (transmembrane protein 17): acts upstream of or within, ISO | involved in, ISS; IEA; ISO
- Tmem231 (transmembrane protein 231): acts upstream of or within, ISO | involved in, ISS; ISO

Genes annotated directly: acts upstream of or within, ISO (50):
Akt1 Arhgap36 Arl3 Bbs7 Boc Cfap410 Cnpy4 Cpap Cplane2 Dzip1 Dzip1l Ext1 Fkbp8 Foxf1 Hes1 Hhat Hhipl1 Hipk2 Ift122 Ift20 Ift38 Ift46 Ift52 Ift57 Ift80
Ift88 Iqub Lrp2 Megf8 Mks1 Mosmo Ndp Nkx2-2 Nkx6-1 Nsdhl Pax6 Ptpdc1 Pttg1 Ro60 Ror2 Slitrk4 Tbc1d32 Tgfbr2 Ttc21b Tulp3 Ulk4 Wdpcp Wdr19 Wnt10b Zfp423

Genes annotated directly: involved in, IBA (4):
- Disp2 (dispatched RND transporter family member 2)
- Scube2 (signal peptide, CUB domain and EGF like domain containing 2)
- Scube1 (signal peptide, CUB domain and EGF like domain containing 1)
- Scube3 (signal peptide, CUB domain and EGF like domain containing 3)

Genes annotated directly: involved in, IEA; ISO (7):
Arl13b, Evc2, Kiaa0586, Map3k10, Pkd2l1, Ptchd1, Ulk3

Genes annotated directly: involved in, ISO (9):
Chrd, Ift172, Dyrk2, Nog, Enpp1, Ttbk2, Ift27, Zic3, Tuba1a
